Gene list: G28T
Species: Homo sapiens
Database: Harmonizome dataset Klijn et al., Nat. Biotechnol., 2015 Cell Line Gene Expression Profiles
Description: cell line derived from brain (Klijn et al., Nat. Biotechnol., 2015)
Set type: cell line
Association: gene-cell line associations by differential expression of gene across cell lines
Measurement: gene expression by RNA-seq

High expression (583):
C3orf18 CEND1 HCN2 SURF4 BEGAIN BORCS6 GNAI2 SYNJ2 INAFM1 AP2M1 TMEM107 TCEAL3 MICA DAPK3 LEMD2 ADGRE5 TMEM115 FLOT1 STOML1 CNTROB TPMT ITGAE SPDL1 ZBTB4 EMILIN1
CDH4 TPM4 FGFRL1 SH3BGR ANXA2P2 CNPPD1 TMEM158 KCTD9 MUL1 TUBB2A DCHS1 CNPY4 EID1 CREB3L1 MAP7D1 TNFSF12 ATG9A SLC39A7 TRAM2 DPH1 CHMP6 MBOAT7 SNAPC2 PPP1R18 BTN2A1
PRICKLE2 PHF23 XKR8 STPG1 KIF7 MBNL1-AS1 HFE TPM1 TADA3 GPS2 DPYSL3 NFIX LOC100506136 FBN1 MTRF1L MAP3K4 P3H1 P3H4 LRRC17 LOC100133286 HRH1 MAP3K14 RTL8B CCDC9 GPAM
MAN1B1 RTL8C DIXDC1 SPOCD1 POFUT2 MAP4 DLG4 PABIR3 TFE3 COL5A1 AKIRIN2 SCARA3 PLP2 DNAJB4 NFIC PLCD1 CALHM2 OVCA2 MLLT1 NDEL1 ANPEP PSMC1 RAB11FIP5 NEXN-AS1 NPB
P3H3 DDA1 PIPOX SGCE AGPS CD151 TNFSF4 ULBP3 COL7A1 SLC10A3 AMIGO3 FXR2 TICAM2 ANKS1B SAMD11 AJM1 NAT14 EIF2AK4 SPECC1 YKT6 AOPEP LOC100506990 PCYT1A C6orf47 CHN1
TP53I13 PIMREG SLC2A6 FZR1 YWHAQ ULBP2 SIX5 GPX1 CD99 SRP14 TMEM214 PLPPR2 PLOD1 TPST1 SLC38A12 ANO8 HOXB3 DVL2 P4HA2 OPA3 NCLN CIDECP1 SNX21 MDGA1 RAB34
TPGS1 CHST14 HOMER2 FTSJ1 TP53I11 ACTA2 GSTM1 COPB2 MRC2 BAP1 MIR4442 CBR1 CREB3 PLIN3 LINC02693 SDF2 TRAPPC1 RNF167 LAPTM4A NIPAL3 LMNA SEC13 DPH6-DT NTMT1 NEXN
PRRT2 NRM PRAF2 MAPRE3 TUBB2B SFXN5 JUN RASD2 CUL4B SERPINH1 ZSWIM4 PFN1 TOR1B ATXN1 AKIP1 LOC100130331 MBD3 SCNN1D LYPD1 BDNF-AS HSPB1 CROT TMEM43 NACC2 CAP1
MIR632 KIF13A EPHB2 SIRT6 GSTM4 LOC646903 YIPF5 SHISA4 IRS1 SGCB TCEAL1 GPR39 TIPARP-AS1 BMP1 ITGA5 SLC16A3 SH3BP5L FSTL3 ELL2 TMEM200B CERCAM CALD1 CALU GAS2L1 GPX8
NBPF1 GOLGA2 NIBAN2 RAET1G MAP3K14-AS1 CYB561D2 SMPD1 ILK KCNN3 TMEM185A EMC7 SH3GL1 THBS1 TRPC1 RNASEK SRSF4 ITGA7 PLEKHA3 PLAUR KANK2 EVI5L DNAJB2 PCYT2 B3GNT9 UBE2S
CCN2 SPARC ARF4 CSF1 FBLN1 TSSC4 WDR25 BSG NAA38 IER5L STEAP3 LOX MEGF6 TGFB1I1 ARHGDIA CKAP4 CAVIN1 GNA11 EFEMP2 DOHH SLC38A5 IL11 YIPF3 BOC CDCA2
SUN2 EXT2 TNNT1 KCTD11 ZBTB22 IFITM10 FEZ2 CD44 ADAMTSL5 CHPF KIF20A BDNF EPOR WNT5B TMEM50A ANGPT2 SAT2 RAB42 TSPAN9 MYO1C NECTIN3 MAPK7 LARP6 LIMK1 CNN2
MLLT11 NAGK PAX6 BPGM KANK1 SNORD118 MSH4 SMG6 KRT10 RABEP2 TSLIG3A GABARAP LOC646471 C1QL1 PMP22 PPARD MRPL18 CPTP STX10 MYL6 CDKN2C FBLIM1 SLC39A13 EPN1 ADAM19
GPRASP2 RIC8A APC2 B4GALNT1 LOC642852 EPHA2 CCDC12 CTSL GINM1 TNS1 COL6A1 TAB2 HEMK1 JOSD2 ZSCAN25 KLF7 DMWD SEC22C PLEKHG1 ZSWIM9 COPZ2 DENND2B RTN4 ALAD PEX6
SAMD14 BST1 RNASEK-C17orf49 TLE4 STAG3L2 C1orf122 RASSF1 RBM3 LRRC59 MAP3K6 ROBO1 PIP5K1C KIF9-AS1 PIGK PSMD6 CCDC80 UBA3 LTBP4 STK11 ARMCX5-GPRASP2 SEC22B SPIN1 ATP6AP1 CRAT LGALS1
KIRREL3 MYDGF SLC26A10P TAOK2 MXRA7 CCDC85B CDK20 USB1 AK1 CCDC9B HSPB6 SHCBP1 PCMT1 LINC00933 NT5E ARL4D TENT5A NHERF2 SPHK1 LHB LIX1L CRK CLPTM1 ANKRD52 TMED7-TICAM2
FBXO32 SELENON ZNF584 TSPAN17 CRTAP NCOR2 RFLNB MAPKAP1 KIF18B NBPF14 KAZALD1 GMPPB ASB6 RAB23 GPR137 GLT8D2 PRADC1 RBM42 SDF4 B4GALT2 LEPR COL5A2 L3HYPDH MALT1 MICAL2
SIRT7 CDC42EP3 CENPBD2P MGARP CILK1 PORCN FURIN STC2 NES ZMIZ1 NLGN2 CTDNEP1 ANO10 TTLL11 TACC1 RING1 GPRASP3 POLDIP2 SSC5D MYO9B CPED1 SRF PLBD2 MYLK2 LRRFIP2
OSTM1 SWI5 CCDC107 TCEAL4 MGAT5B MRPL41 CBARP FBXL13 ZNF580 TAF6 TCF19 RPP14 CBR3 SACK1G COG1 TMUB2 IGFBP2 CARD19 MTMR9LP SPHK2 HPD CIC TMED9 HJURP PRR5L
TIMM22 AIG1 PDZD4 HHIPL2 PCYOX1 PGAM1 FSCN1 FER1L5 PODNL1 LDLRAD4 HSD17B14 POLE4 RGS3 INSRR ARHGAP17 EFNB2 CHST12 PGRMC1 FASTK DOK1 ARPC4-TTLL3 CHST3 SPEG MEA1 EHD2
PLXNB3 GRIN3B VAMP5 HOXB9 TOR1A MIR3655 TEX28 RARB CCDC124 PCDHB9 TSPAN10 DVL1 ABHD8 CAMTA2 SLC35B2 CENPB PINK1 ST6GALNAC6 ACADVL IKBKG G6PC3 MAGED1 SNX3 MATCAP2 ANXA2
GPRASP1 VASP NUP62 NUP210L BMERB1 CYB5D2 IFFO1 TMX3 ARPC4 EHBP1L1 OXSR1 MAVS SCARF2 WHR1 CROCC TMEM11 MMP19 OGG1 PIN1 DAPK2 GEM MAMDC4 ARPC5 PSMB6 SORBS3
LMOD1 RHOC FHOD1 PSMD2 C6orf89 MIR3661 CUTA WDR1 LRFN3 ABHD5 ATOSB COL18A1 ISOC2 TMEM250 TGFBI TMED1 ANKRD13C TSPAN5 NABP1 KIFC1 QKI SLC25A11 B3GALT6 DERL2 MCOLN1
GLIPR1 SNED1 TAX1BP3 SH3BGRL3 CCDC50 SIPA1L2 MIR639 DAXX

Low expression (818):
MSL3, PRPS2, MRPL30, CNOT11, REV1, LIPT1, TAPT1-AS1, ZBTB11, CCDC71L, SNHG15, COG2, KLHL12, EIF5B, IQCB1, PRELID3B, CNNM4, COA5, UNC50, TMSB4X, NPIPA3, VRK2, SLC39A4, KAT7, ALDH9A1, THEM4,
ZNF652, ABCC11, FANCL, RPL31, PIK3R4, SPICE1, ZNF777, MIR3658, TRMT10C, SNORD42A, ASTE1, LOC389906, ANKRD31, FLVCR1, CNNM3, MIR1182, CNBP, TAF5L, PMEL, SLC25A33, WDR59, MITD1, MIOS, RMP64, NFXL1,
RMI2, NPIPA2, CHEK2, FAM217B, ADM2, POLR1B, TFDP1, TOMM70, DNAJC10, B4GALT3, SLC35B1, LOC727896, SMIM45, HTR2B, SLC67A2, SNORD12B, CDH26, SNX4, SRSF6, CLNS1A, TARBP1, B3GALNT2, ANKRD16, USF3, SPRYD4,
HEATR1, UCK2, PROSER2-AS1, LOC100132352, TSGA10, QTRT2, NUDT13, ACTR1B, COX5B, GNPAT, FAM89A, ME1, TRMT5, CCZ1, PALB2, NUP133, SNORD15B, TES, SPDYA, KANSL3, FAM162A, ARID4A, ATP6V1A, DNAAF1, RCHY1,
MYO7A, MRPL3, AP1AR, DNAH14, CSTF1, TNFRSF11A, MED28, PPAT, SEC22A, EPRS1, ELF2, NAA50, CNOT2, DNAJC3-DT, PLAGL2, GTF2IRD2P1, DDIT4, TXLNG, PTPN7, SLC27A5, TSEN15, ZNF562, RAPGEF5, MIR4700, CFAP68,
SUDS3, TRAP1, ANKRD39, EIF3H, ESCO1, EMSY, TAF4, MRPL42, LRPPRC, NIT2, B3GNT4, DNASE1, PPP6R3, DOCK5, C2orf15, EML4, ZNF233, ATP5MC1, ZNF732, EBPL, RPS6KL1, C14orf93, CHD7, H3P6, PACC1,
SCYL3, TRUB1, POLR3B, TEX19, STOX1, FBXO34, ZFAT-AS1, PTGR2, ZMYM2, PRG4, ACER2, UTP4, AHCY, SPOP, AASDH, CASS4, TMEM170A, NF1, USP42, LOC145783, HTATIP2, RNF2, ADNP, THADA, ATIC,
OMA1, LOC283588, EEFSEC, HSD17B7, SNU13, MORC2-AS1, TTC32, OFD1, KLF11, RBFA, SNORD47, ARSG, MTPAP, PSMA3-AS1, TMC8, SIGIRR, IDI2, PGAP2, NOA1, ABHD10, C12orf76, PNPT1, ZSCAN5B, UMPS, CCDC120,
INPP4A, CYBA, GTPBP8, TTI1, MXI1, MTG1, NETO2, PPARGC1B, SLC60A1, ZNF26, TMEM216, SFXN2, KPNA1, ZXDC, ZRANB3, PSPC1, IST1, UCHL5, SNX31, ANAPC4, NR2C1, FLVCR2, ALG6, MT-TP, ADSS2,
MIR4680, MBTD1, INTS13, MCM9, BRAP, RAB11FIP1, THNSL1, TRMT10A, ZNF518A, PEX19, BPNT1, GID8, GRIK5, BTG2, EIF3L, ZNF552, LINS1, ZBTB39, RPRD1B, MT-TN, LOC100335030, BCL7A, BID, TFB2M, PHB1,
SLC35D4, APOBEC2, MDM2, NOS3, TRMT61B, GRSF1, LOC100129931, BMP8B, MT-ND4L, MBD4, ALKBH2, TXNDC9, HCLS1, DZIP3, SACK1H, RPS3, UQCC6, NACA4P, RIOX2, DDX55, PLXNC1, HHEX, MRPL48, COP1, ATG9B,
ERICH6, ZC3H11A, TIMM9, GXYLT1, UTP25, LOC644762, GSPT1, SLC15A2, RABGGTA, SRCIN1, MT-CO2, MSL3B, CFAP20DC, DGKE, SLC3A1, MAPKAPK5, SWT1, DPH6, ZNF638-IT1, PTEN, THAP12, HNF1A, HESX1, AFMID, URB2,
LYPLA1, USP6NL, RMND5A, TBC1D14, KLHL8, FAM53A, BAZ2A, KICS2, MIR1279, SNORD15A, DDC, SNORD80, TMA16, SETD6, PRKCH, PPP1CC, ICA1, LOC441124, RUVBL1, BOLA1, MTR, DESI2, PIK3IP1, LRBA, NAA16,
WDR11, ZNF200, RBBP8, THAP6, SNORD81, PIK3C2B, ODR4, GCH1, FSAF1, ZNF670, ZNF678, SPPL3, C1QTNF9B, SLC16A6, N4BP2L2-IT2, DUS2, FIRRM, TMCC1-DT, USP15, C21orf91, DUSP16, TMEM182, PDCD4, ACTRT3, HADH,
NECTIN4, NAF1, WDR5B, RPGRIP1, DEDD, GID4, LETMD1, RPS29, PLEKHB1, IER3, ANAPC7, DNAI7, GDPGP1, TMEM186, ZNF16, CALML4, SLC25A19, RPL37, NUDT9, B3GALT4, NRDE2, SIDT1, CFAP96, ATF3, KLHL35,
NRG4, TXK, PCID2, PTPN2, ADIPOR1, CPEB3, COIL, LOC100506302, POGLUT1, ETNK1, ZNF174, AP3M1, ANGEL2, CEP83, GRAMD1C, UBAP2, NAXD, EPB41L4A-AS1, RNF32-DT, POLR3E, SPATS2, ABCB10, SPRY1, TOMM20, ECT2L,
MRPL45P2, KNTC1, F11R, PTER, CABYR, CNST, USP54, SINHCAF, POU2F1, MMS19, CFAP418, DCAF8, POLE2, PTPN4, PPP1R15B, DDB1, SMARCD1, SLC37A4, PJVK, PRORSD1P, ARAP2, TMCO6, ZNF148, PHOSPHO2-KLHL23, ZNF7,
PARD6G-AS1, ANP32CP, ST6GAL1, SNRNP35, SNORD77, BCL2L11, ZBTB14, C10orf95-AS1, TOR1AIP2, LIMK2, CNOT1, TUBGCP3, MIR939, SLC19A2, KANSL1L, ALDH8A1, SPIDR, TUBE1, ZFP62, ZNF19, SNORD100, SNHG17, G3BP2, C2orf92, MAPKAPK5-AS1,
RPS15A, FAM184B, PKP4, N4BP2L2, KCNQ1, AARS1, SNORA71B, GNAL, DNAH3, INTS8, TSFM, SNORA71A, MKRN2OS, LRRC8B, APOC1, PCOTH, RSL1D1, ACBD6, GSK3B, HSPBAP1, BZW2, NDUFAB1, USP21, LOC100506071, RHEBL1,
PVT1, TMEM135, CTCF, CLMN, CATSPERE, NFRKB, C2CD5, TMEM52, YTHDF1, COA4, DMC1, SNORD38B, GRHL1, LOC100288778, MAPK15, ALDH1A3, CHADL, ATAD5, METTL14, SUPV3L1, NVL, UBE2Z, TCF20, TMEM232, PFKFB2,
NDUFAF6, LOC100287042, CSPP1, ACTR3B, STX17-AS1, GNPDA1, METTL5, KBTBD7, TERF2, TBCE, GCFC2, POLB, ZDHHC23, KLHL23, LOC100132731, KCNQ4, TOLLIP-DT, FTCDNL1, HPS4, PDE6B, IARS2, PPTC7, ABCG5, EIF2D, SREBF2,
TMC6, CAMKK2, BICDL1, GPBP1L1, SNORD98, LRRC58, MERTK, DHX35, RPL3, RANBP17, TIGD3, LCOR, ABHD18, ATP2A2, PEX7, TTLL4, MLXIP, ACAD9, C1GALT1, IGF2BP1, LYPLAL1, SMPDL3B, ZNF235, LRP5, TRIM25,
ZNF195, PPP2R5A, MYO1G, EYS, COX17, NPC1L1, SERPINB9, PARD6B, RNF32, EPCIP-AS1, APRT, TNFRSF10A-DT, TRAF3IP3, RSPH1, MIR17HG, INTS12, DDX59, C12orf60, SPINT1, KMT5B, WDR12, ARL6, PDCD4-AS1, PRR5-ARHGAP8, MAP4K2,
TEFM, MATR3, TMEM260, PCMTD2, CASP8, ZMYND8, FLJ41757, GGA2, ZNF124, GATC, SNUPN, AMZ2P1, LPCAT3, ANKRD36B, PPA2, LHX4-AS1, GMEB2, TM2D3, ATP6V1E2, DCLRE1A, NMB, PKIB, NYNRIN, TBC1D31, NIT1,
HNRNPU, CELA2B, HSDL1, CWF19L1, MARCHF6, RPL24, ARID4B, KLHDC4, C17orf58, LINC01061, WDR89, SNORA18, TADA1, CNNM3-DT, MIR1204, UPF2, CCNT2, INTS4, LACTB2, SNORD18A, STOML2, SP4, LOC286190, ZFAT, CTC1,
ADAT2, FAM117A, SLC29A2, FAM117B, ARG2, FBXW7, SBNO1, MRPL21, PUS10, MRFAP1L1, PLCG2, LOC100507258, ZNF57, RIBC1, THEM6, METAP1, FBXO22-AS1, FBXO22, USP40, SENP8, VPS51, CHAMP1, GRPEL2, LRRK1, TMEM106C, PATZ1,
ANAPC16, TMEM177, PREPL, WASHC5, UQCRC2, ISG20, FAM149B1, LAMTOR3, MIRLET7D, MRPS9, ZNF485, DNM1L, SRSF9, YPEL1, PRR5, RAB3IP, BAIAP2L1, LOC100507557, UCHL3, ZNF587B, SHPRH, PROSER2, TMEM183A, POGK, XPO5,
MCM6, PDCD2L, FGD4, RPP38, MT-TK, BBS1, METTL3, VWA8, MTA3, NEU3, CFD, OSGEPL1, TBK1, MGAT4A, PDCL3P4, LOC100049716, YOD1, PARP8, OTX1, OLMALINC, EMILIN3, FAM86JP, RBM4, PELI1, MYH3,
CIMAP2, RABGAP1L, SRP72, CHKA, ANKRD46, RAB9A, RUMY2, TAPT1, PROSER1, ATXN7L3B, ETV7, CCDC88C, ZBTB49, ASNS, IDI1, CDC73, ADCY4, DARS2, LINC01176, DLL3, CSNK2A1, AHCTF1, ALG1L1P, ATL2, C10orf95,
SLC4A5, PPM1A, DCAF4, FRK, CERS6, ELF1, RNF125, HEATR5B, BLTP3A, MOSMO, PLPP2, GRB7, SFR1, LPIN3, PRSS36, TBC1D15, MGC15705, MAP3K1, POLL, MEF2A, TWNK, LOC100507501, PHOSPHO2, PLEKHH1, ANAPC5,
C21orf91-OT1, HAUS4, LOC100093631, BCL2A1, EAF2, ACSM3, BAIAP2L2, MRPS14, PDK1, TMEM102, ACRBP, GDF9, TMEM33, SNORD58C, RPS21, STK24, CCDC148, SNORD87, NDUFS2, MT-CO1, EXO1, PRORP, EIF3E, CHRAC1, TYW5,
RAB3GAP2, ZCCHC10, SNRPD3, ZBED3-AS1, LYAR, DLST, DCAF17, TMEM267, MIA2, TATDN3, THYN1, RAD52, ZCCHC8, DICER1-AS1, DDX28, ANO9, EFCAB12, ALKBH1, PCBD2, PPA1, GPBP1, IFT140, TGDS, TMEM68, COCH,
RIGI, CSE1L, AFTPH, MYB, RSPH9, MIR555, NFIA, NUP42, CEP295, PARP1, RPIA, PGBD2, PHF5A, DSP, SLMO2-ATP5E, GPX2, MRE11
